Transcription factor: Nup98-96 (Nucleoporin 98-96kD)
Species: Drosophila melanogaster
Database: TransmiR v3, ChIP-seq

Level 1: binding at a predicted promoter (95):
dme-mir-9379 dme-mir-276a dme-mir-991 dme-mir-2498 dme-mir-308 dme-mir-312 dme-mir-9377 dme-mir-193 dme-mir-4915 dme-mir-1013 dme-mir-306 dme-mir-3644 dme-mir-9382 dme-mir-14 dme-mir-100 dme-mir-4954 dme-mir-4958 dme-mir-282 dme-mir-4955 dme-mir-11 dme-mir-4952 dme-mir-4960 dme-mir-2282 dme-mir-4956 dme-mir-2492
dme-mir-4969 dme-mir-998 dme-mir-2489 dme-mir-1006 dme-mir-1001 dme-mir-4940 dme-mir-184 dme-mir-4951 dme-mir-4967 dme-mir-2500 dme-mir-281-1 dme-mir-4977 dme-mir-375 dme-mir-9b dme-mir-9384 dme-mir-9c dme-mir-315 dme-mir-79 dme-mir-10 dme-mir-2493 dme-mir-305 dme-mir-13b-2 dme-mir-2b-1 dme-mir-4962 dme-mir-967
dme-mir-4961 dme-mir-311 dme-mir-4942 dme-mir-9372 dme-mir-10404 dme-mir-4957 dme-mir-9380 dme-mir-303 dme-mir-4964 dme-mir-4971 dme-mir-4980 dme-mir-982 dme-mir-310 dme-mir-4913 dme-mir-275 dme-mir-1015 dme-mir-313 dme-mir-125 dme-mir-986 dme-mir-4949 dme-mir-4912 dme-mir-1003 dme-mir-992 dme-mir-4968 dme-mir-2283
dme-bantam dme-mir-965 dme-mir-4914 dme-mir-4974 dme-let-7 dme-mir-4943 dme-mir-283 dme-mir-999 dme-mir-12 dme-mir-iab-8 dme-mir-4972 dme-mir-996 dme-mir-9374 dme-mir-304 dme-mir-279 dme-mir-281-2 dme-mir-11182 dme-mir-7 dme-mir-33 dme-mir-4919
